NANOGNB (NANOG neighbor homeobox)
Homo sapiens, ChEA3 tissue library, muscle

Content: genes co-expressed with the factor in samples of this tissue

Co-expressed genes (300):
RP11-597G23.1, ZIM3, P2RX5-TAX1BP3, SNX29P2, DDX50P1, AL049794.1, SLC52A1, NRDE2, KIN, MLANA, RP1-296G17.3, LINC02210, COX5BP3, WBP1LP1, KRT8P44, TCF23, SPATA31G1, SLC60A2, ZNF250, CASP14, NUGGC, KRT18P31, DLEU1, SLA2, PINLYP,
PSPN, SLC5A5, RP1L1, RP13-130D24.1, ACOT11, OR51F4P, USP17L7, IL40, MSANTD1, RP11-58E21.1, RP11-648O15.1, CLEC4M, LAT2, OR13I1P, RP11-631M21.7, ZNF101, SHPRH, C15orf40, PROM2, RP11-1023L17.2, CLEC4C, RP11-115P21.1, ZNF264, LDLRAD1, ESCO1,
FBXL20, RP1-76C18.1, SLC35E3, ACAP1, CLEC17A, AC130360.8, MCPH1, USP8, RP11-339B9.1, WNT9B, ZNF527, NOL9, ZNF101P2, SDAD1P4, RP11-98J23.1, RP11-124L9.1, MAGEB10, CMSS1, CIITA, FRG1HP, ZNF674, PHB1P12, SLC51A, OR7E2P, TMEM236,
CCL22, ZNF891, ZBTB25, CHST12, PRORY, RNFT2, OR7E149P, ATP1A4, DNAJB7, TAF8, ZNF70, CEACAM22P, RP5-1166A24.1, AC013474.4, MYO15A, EXOSC6, MAP3K13, PDZD7, TSPYL6, ZNF791, METTL25, RP11-15J10.8, ZNF383, ZBTB3, ZNF814,
AC007040.11, AKAP9, AC092641.2, ZNF774, RP11-111M22.2, RP11-454F8.2, XPNPEP3, CCL28, RP11-852E15.1, GOLGA8R, AL354822.1, AFG2A, FANCC, VTI1A, GTF2IP11, BCL2L14, FGD5P1, ZNF551, HYPK, SGSM1, SLIRP-OT1, RP11-409C19.2, HYKK, CTD-2522E6.4, YWHAQP5,
NCMAP, MIA2, RP11-484D2.3, PDHA1P1, MTPAP, PCDHGA8, ZNF557, TADA2A, KLC3, FAM47A, TMEM116, ZNF407, IL23R, KCNRG, RP11-9J18.1, MPLKIP, RPS6KA5, ZNF234, SPN, VPS53, RP5-1198O20.5, UBE3D, GABPB2, MTO1, SLC25A16,
AK9, PLPP2, ZNF713, ARSG, RP4-814D15.1, ZNF44, GRM6, SH2D3A, CRLF3, PPP5D1P, TULP4, ZNF506, CACNG2, BX004987.1, TOR1AIP2, PHLPP1, RP11-386I23.1, HCAR1, MKRN5P, CTD-2206N4.4, PPARGC1B, RP11-551L14.4, ZNF429, HINFP, PHB1P7,
CCR9, HYCC2, N4BP2L2, IKZF3, SAMD8, DPH6, POGLUT2P1, SLC38A9, RPL12P20, CATSPERG, RP11-492D6.3, NEDD4, PRR4, ALG11, TYW5, RP11-175B9.2, CCDC198, RBBP5, ZNF793, IGSF6, PEX26, PAPOLG, LCOR, XRRA1, CEP350,
ARL17B, LRRC74B, ZNF430, RP11-950K24.2, ABCC9, GPR37L1, SFXN2, AP3B2, C12orf60, TMEM14EP, RP11-730A19.5, TAMM41, MTND1P14, AC018463.4, ZKSCAN5, TATDN2P3, RP11-231P20.2, RBM15, AC002429.5, ZNF766, PCDHGA6, ZNF169, ZNF605, AC096949.1, ZBTB8B,
SFXN5, RP11-673D15.8, RP11-455G16.1, MIGA1, VENTXP4, PIGL, UNC13C, RP11-428G5.7, RP11-362F19.2, UBN2, IL12RB1, SPIB, CCDC144BP, RP11-2J18.1, BCAS3, ITIH6, CA6, LRRC57, RALGAPA1, TNRC6B, RBM28, CATSPER2, WFDC11, ZNF546, CCDC66,
MCHR2, CWF19L2, OLA1P3, INSL6, ZNF573, FTLP10, CTCFL, CDKAL1, ZNF26, ZFYVE26, METTL2B, A1BG, PSMG4, AF121897.4, PKD1L2, EIF4A1P8, LINS1, SLC27A5, RP11-477L16.2, USP29, TNRC6A, ZNF431, WDR31, HAP1, RBM17P4,
TPRXL, RP1-303A1.1, AC090804.1, SEC14L3, FERRY3, ZNF268, CHRM5, SLC37A2, ZNF283, ZNF543, CTC-479C5.12, SSTR2, LRRTM4, MPV17L, MARVELD3, CEP89, ZNF7, PATE2, RP11-809N15.3, OTUD7B, RP11-1016B18.1, KRT18P63, ZFP14, SLC22A20P, TSPAN10
